Organism: Rattus norvegicus
Source: Rat Genome Database disease ontology annotations
Evidence codes: IEP expression pattern; ISO sequence orthology

Genes annotated directly (17):
- Col7a1 (collagen type VII alpha 1 chain): ISO from ClinVar PMID:10383749
- Il6 (interleukin 6): ISO from CTD PMID:15044820
- Cars1 (cysteinyl-tRNA synthetase 1): ISO from ClinVar PMID:25741868
- Adamts3 (ADAM metallopeptidase with thrombospondin type 1, motif 3): ISO from ClinVar PMID:30450763
- Gh1 (growth hormone 1): treatment, ISO PMID:10923500
- Mttp (microsomal triglyceride transfer protein): ISO from ClinVar PMID:25741868
- Atp7b (ATPase copper transporting beta): ISO from ClinVar PMID:22484412
- Magel2 (MAGE family member L2): ISO from ClinVar PMID:25741868
- Nphs2 (NPHS2 stomatin family member, podocin): ISO from ClinVar PMID:10742096
- Slc35a2 (solute carrier family 35 member A2): ISO from ClinVar PMID:25741868
- Crb2 (crumbs cell polarity complex component 2): ISO from ClinVar PMID:15851977
- Col4a1 (collagen type IV alpha 1 chain): ISO from ClinVar PMID:25741868
- Fra10ac1 (FRA10A associated CGG repeat 1): ISO from ClinVar PMID:25741868
- Stat3 (signal transducer and activator of transcription 3): ISO from ClinVar PMID:17676033
- A2m (alpha-2-macroglobulin): IEP PMID:9453001
- Alb (albumin): ISO from CTD PMID:10337936 | treatment, ISO PMID:9034259
- Tnfrsf1b (TNF receptor superfamily member 1B): ISO from CTD PMID:15044820

Further genes annotated to more specific terms (4):
Aptx, Nup107, Pnkp, Setx

Disease: Hypoalbuminemia
A condition in which albumin level in blood (SERUM ALBUMIN) is below the normal range. Hypoalbuminemia may be due to decreased hepatic albumin synthesis, increased albumin catabolism, altered albumin distribution, or albumin loss through the urine (ALBUMINURIA).
Identifier: DOID:9007271
Parent terms: is a Hypoproteinemia
Child terms with annotated genes: early-onset ataxia with oculomotor apraxia and hypoalbuminemia (3); Analbuminemia (2)
